Set: Hereditary spastic paraplegia
Species: Homo sapiens
Database: Enrichr library Rare Diseases AutoRIF ARCHS4 Predictions
Set type: genes associated with a disease
Resource: https://amp.pharm.mssm.edu/geneshot/

Genes (200):
NACC2 MAPK8IP2 TMEM151B GABRD SEPTIN4 GABBR1 DNAJC6 DLG4 FAM168A LYNX1 PSD KCNJ9 FAM131B KCNC3 ZC3H7B SYT1 PAQR6 MAP3K10 DNM1 KIF5A NCDN SLC6A1 SPTAN1 THRA SV2B
CPLX1 TMEM59L RP5-1187M17.10 MEGF8 PKD1 SBF1 AP2B1 SYN1 KCNQ2 KIF1B BCL2L2 SNAP25 DOCK3 CAMK2A CALM3 STXBP1 LGI3 DIRAS1 ENO2 NCS1 DLGAP1 PREPL B3GAT1 RIMS3 CTIF
CEND1 BSN GIT1 HCN2 DYNC1H1 ARHGAP35 BRSK1 SCRN1 KCNJ4 CHN1 SYP APLP1 PRKAR1B PIP5K1C PPFIA4 CARNS1 PPP3R1 CADM3 CLIP3 YWHAH PLEKHM2 KIAA0513 MBP NGEF TOM1L2
ATP1A3 ATP2B3 MAPK8IP1 KCNC1 TUBB4A SULT4A1 SPTBN2 SLC1A2 NFASC EPB41L1 KLC2 FAM163B PRNP ASPNAT SCAMP5 DIRAS2 YWHAG MAP1A CHRM1 ARHGAP21 ARHGEF25 TAOK2 PNMA8B PPP2R5B NDRG2
MAP4 AGAP3 KIF3C DAB2IP GDI1 PI4KA APP ABCA2 OLFM1 KIF1A CLSTN3 AGAP1 TPPP TOLLIP SLC25A23 SYN2 CNTNAP1 AK5 PTPA ITPK1 CA11 CLIP2 MTSS2 SEPTIN5 COBL
KCNT1 ABR ADORA1 DNAJC5 FBXL16 RAB3A PPP2R2C SNCB SYNGR1 CPLX2 TNPO2 RAP1GAP ATXN7L3 ATP2B2 SLC12A5 MPRIP GAS7 DYNLL2 STX1B FAM168B ATN1 HPCAL4 TEF RPH3A KCNS1
PAFAH1B1 MAPRE3 RUSC2 KLC1 ADGRB2 PPFIA3 ADAM11 SLC22A17 GRIN1 UNC13A FAIM2 SNPH NDFIP1 NRXN2 VSNL1 DCTN1 PRKCZ SNAP91 SLC8A2 MINK1 IDS IGSF8 PLEKHB1 GNAO1 MTURN
GNB1 ADGRL1 PHYHIP DNAJB2 SLC17A7 GPRC5B KCTD2 SPTBN4 NAPB PACSIN1 ARF3 NPTXR NDRG4 RAB6B APBB1 CAMKK2 PDZD4 SLC6A17 NFE2L1 SREBF2 CDC42BPB LMTK3 SORT1 ACAP3 ATP6V0A1
